Signature: Stomach_Yang07_22genes
Species: Homo sapiens
Database: GeneSigDB
Description: Table III. Information on the 22-gene classifier. *N  average gene expression ratios for the 29 normal gastric tissues in the training set. **T  average gene expression ratios for the 29 gastric tumor tissues in the training set. ***N/T  relative ratios of N* over T**. GB acc****  GenBank accession number. 
Tissue: Stomach
Study organism: Human
Platform: Custom cDNA Array
Source paper: PMID 18288401, Table31

Genes (22):
- ACTL6A (actin like 6A)
- CAPN9 (calpain 9)
- CHGA (chromogranin A)
- DCAF13 (DDB1 and CUL4 associated factor 13)
- ESRRG (estrogen related receptor gamma)
- FAM107A (family with sequence similarity 107 member A)
- GFRA1 (GDNF family receptor alpha 1)
- GHRL (ghrelin and obestatin prepropeptide)
- GPX3 (glutathione peroxidase 3)
- HIBCH (3-hydroxyisobutyryl-CoA hydrolase)
- INHBA (inhibin subunit beta A)
- KLF4 (KLF transcription factor 4)
- LIPF (lipase F, gastric type)
- MIDN (midnolin)
- MRPL58 (mitochondrial ribosomal protein L58)
- PARP10 (poly(ADP-ribose) polymerase family member 10)
- REP15 (RAB15 effector protein)
- SERPINH1 (serpin family H member 1)
- SOX21 (SRY-box transcription factor 21)
- SST (somatostatin)
- THY1 (Thy-1 cell surface antigen)
- VSIG2 (V-set and immunoglobulin domain containing 2)
